# lymphedema

Organism: Homo sapiens
Source: Harmonizome dataset GWASdb SNP-Disease Associations
Set type: disease
Association: gene-disease associations by manual GWAS curation
Measurement: genetic association by data aggregation from genome-wide association and other genetic association studies

Genes (11):
- SLC39A11 (solute carrier family 39 member 11)
- CSMD1 (CUB and Sushi multiple domains 1)
- HLA-DQB1 (major histocompatibility complex, class II, DQ beta 1)
- ITFG1 (integrin alpha FG-GAP repeat containing 1)
- DLG2 (discs large MAGUK scaffold protein 2)
- ITPR2 (inositol 1,4,5-trisphosphate receptor type 2)
- HNF1B (HNF1 homeobox B)
- NEB (nebulin)
- FILIP1L (filamin A interacting protein 1 like)
- EDIL3 (EGF like and discoidin domains 3)
- SEMA3E (semaphorin 3E)

Link: http://jjwanglab.org/gwasdb/gwasdb2/gwasdb2/go_trait/DOID:4977
